GO term: positive regulation of axon extension
Species: Homo sapiens
Database: Gene Ontology annotations
Description: Any process that activates or increases the frequency, rate or extent of axon extension.
Identifier: GO:0045773
Synonyms: up regulation of axon extension; up-regulation of axon extension; upregulation of axon extension
Parent terms: is a positive regulation of cell growth; is a regulation of axon extension; is a positive regulation of developmental growth; is a positive regulation of axonogenesis
Regulates: positively regulates axon extension
Child terms with annotated genes: positive regulation of axon extension involved in axon guidance (7)
Aspect: biological process
Evidence codes: IBA biological aspect of ancestor; IDA direct assay; IEA electronic annotation; IMP mutant phenotype; ISS sequence or structural similarity

Genes annotated directly (8):
- GOLGA4 (golgin A4): involved in, IDA PMID:22705394
- ISLR (immunoglobulin superfamily containing leucine rich repeat): involved in, IBA
- ISLR2 (immunoglobulin superfamily containing leucine rich repeat 2): involved in, ISS; IBA
- MACF1 (microtubule actin crosslinking factor 1): involved in, IDA PMID:22705394
- MAPT (microtubule associated protein tau): involved in, IDA PMID:1389180
- SEMA7A (semaphorin 7A (JohnMiltonHagen blood group)): involved in, IDA PMID:12879062; IEA
- TWF2 (twinfilin actin binding protein 2): involved in, IMP PMID:17910947
- ZFYVE27 (zinc finger FYVE-type containing 27): involved in, ISS; IBA

Genes annotated directly: involved in, ISS (6):
- NTN1 (netrin 1)
- RUFY3 (RUN and FYVE domain containing 3)
- LIMK1 (LIM domain kinase 1)
- L1CAM (L1 cell adhesion molecule)
- SHTN1 (shootin 1)
- CDKL5 (cyclin dependent kinase like 5)

Genes annotated directly: involved in, ISS; IEA (5):
- CDH2 (cadherin 2)
- JUP (junction plakoglobin)
- MAP3K13 (mitogen-activated protein kinase kinase kinase 13)
- VIM (vimentin)
- POU4F2 (POU class 4 homeobox 2)

Genes annotated directly: involved in, IEA (11):
- PAFAH1B1 (platelet activating factor acetylhydrolase 1b regulatory subunit 1)
- MAP1B (microtubule associated protein 1B)
- ADNP (activity dependent neuroprotector homeobox)
- SMURF1 (SMAD specific E3 ubiquitin protein ligase 1)
- TRPC5 (transient receptor potential cation channel subfamily C member 5)
- DISC1 (DISC1 scaffold protein)
- ANAPC2 (anaphase promoting complex subunit 2)
- TRPV2 (transient receptor potential cation channel subfamily V member 2)
- PAK1 (p21 (RAC1) activated kinase 1)
- ADCY10 (adenylate cyclase 10)
- GDI1 (GDP dissociation inhibitor 1)

Further genes annotated to more specific terms (7):
- BMPR2 (bone morphogenetic protein receptor type 2)
- CXCL12 (C-X-C motif chemokine ligand 12)
- DSCAM (DS cell adhesion molecule)
- MEGF8 (multiple EGF like domains 8)
- NRP1 (neuropilin 1)
- SEMA5A (semaphorin 5A)
- VEGFA (vascular endothelial growth factor A)
